# ZBTB46 (zinc finger and BTB domain containing 46)

Organism: Homo sapiens
Source: ChEA3 tissue library, osteoblast
Content: genes co-expressed with the factor in samples of this tissue

Co-expressed genes (300):
STYXL2, SOWAHB, UNC5CL, GULP1, IGSF3, LAMA5, MPP7, MGAT3, KLHL4, IL31RA, DGKD, IGDCC4, KRT80, PRDM11, TBX1, KRTAP5-2, NSMF, EFNA2, GATA3, SIX1, MTERF2, STAG3L1, RAB11FIP1, FOXO6, SEC14L1,
ASPN, B4GALNT4, AJUBA, RP11-460N11.2, AP000619.5, FNBP1L, TRIM9, CYS1, SYT8, PRSS35, COL4A5, C19orf33, RP11-17M15.2, BMS1P13, TUBB2B, SPINT2, SEMA3D, IL3RA, PHF10, DGCR6, CMTM3, DKK2, CLSTN2, CCDC3, VWA5B2,
ATP2B3, ZCCHC18, GOLGA8K, ARHGAP4, COL21A1, BRSK2, PURG, RHPN1, COL4A6, NMNAT3, COL9A2, KRT8, GAL3ST3, TMEM88, PDZD4, PDIA2, TGFB2, ARHGAP29, NBEAL2, LRRC56, RNF224, NPY1R, PPM1E, ZSCAN21, PCDHB2,
PNMT, ZDHHC11, SGK2, UBE2H, EXOC2, KRTAP5-1, ACHE, TMEM125, ANO9, MMP23B, CACNG4, SEMA6C, SDK1, PCDHAC1, KLHDC7B, CLCNKB, CD37, ST6GAL1, MATN3, LIN28B, CALY, MYADML2, PKP2, IGFBP7, SLC29A2,
RNASEH1P1, PLPPR3, CCDC120, KIF26A, LRRC4B, TMEM63C, MCRIP2P1, TCAP, PKIB, NANOS1, ATP1B1, PCDHA12, PALMD, ABC7-42404400C24.1, AFAP1L2, DMD, TIA1, PCDHA2, CALCR, TAS2R1, RP11-213G2.3, KSR1, GRIN3B, FBP2, KCNH8,
SLC18A3, SAMD5, AC068134.10, DDR1, IGF2BP1, LMNTD2, SPINK5, COL8A1, ZNF853, RP11-460E7.8, INS-IGF2, SIX4, TM6SF1, ZBED3, ELAPOR2, LHX8, CTD-2544L4.1, FIGN, RGS11, PLEKHA1, PIK3C2B, CASP12, PVALB, TCF7L1, AMZ2P1,
ARGLU1, LGR5, KCNQ4, TRIM62, PCDHA11, DUSP8, CORO2A, ADGRL1, PCDHA7, RAB9B, LRCH4, C5orf67, CH17-431G21.1, ZNF579, SERPINA3, COL9A3, TLL1, KRT87P, DDX11L16, MAPK15, DCUN1D2, CHAT, PROSER2, RNASEH1P2, SH2D3C,
TBC1D29P, SEPTIN2, RGPD2, RAB15, AFF3, MFAP4, RNF44, RP11-561B11.2, PCDHA14, PFN2, PKDCC, INPP5F, LGI3, GPRIN2, RP11-114H24.2, RP11-578F21.10, RP4-635E18.9, CPA1, CABP7, RBP1, OMD, MYLIP, TIAL1, RAMP1, C15orf62,
RASSF4, AMH, KCNIP1, HDAC6, GDF1, TLR9, ZNF467, PGBD4P8, CTC-287O8.1, NALCN, CACNA1H, SHTN1, CH507-42P11.1, MYL3, CHRNA6, DCHS2, TNFRSF6B, ARHGAP26, RP11-2C24.9, TMEM108, NR2C1, LAMP3, CPSF1P1, OSGIN2, ZNF204P,
TRIM74, MMRN1, JAG2, CPE, KCNT2, TNNI2, GP1BA, PDGFB, ABCA3, PRSS44P, NOL4L, STAC3, DUSP22, UBXN4, F2RL2, WLS, MMP25, ATRNL1, FOXN3, OVGP1, ZFP42, SPSB1, RASL10A, ZNRF2P1, RASGEF1A,
PLEKHG3, RHPN2, ZNF704, FAR2P4, HS6ST2, IGFBP2, GPR63, AHDC1, XAGE2, ME1, C1orf87, SUN1, RASGRP2, TMEM82, BNIP3P4, MEST, AHCYL2, SLC7A2, DNAJC28, FBLL1, PCDHAC2, PGGHG, ZBTB26, PCDHA5, CAND2,
LTB4R2, PVALEF, BRINP3, RAP1GDS1, PNCK, SLC34A3, ZNF512, ACSBG2, TNNT2, PLCG1, SOX18, ARHGAP9, PLK5, PLA2G4B, TJP3, RGS5, RNF38, RP11-288C17.1, SPARCL1, PPAN-P2RY11, COL18A1, SSPOP, LINGO1, AC007325.2, TFAMP1
